Organism: Rattus norvegicus
Source: miEAA, miRWalk GO mature

microRNAs (3):
- rno-miR-15b-5p
- rno-miR-1-3p
- rno-miR-16-5p

microRNA set: GO0001101 response to acid
